TG(20:4(5Z,8Z,11Z,14Z)/18:2(9Z,12Z)/22:4(7Z,10Z,13Z,16Z))
Homo sapiens, Harmonizome dataset HMDB Metabolites of Enzymes

Link: http://www.hmdb.ca/metabolites/HMDB54179
Set type: metabolite
Association: protein-metabolite associations by manual literature curation
Measurement: association by literature curation

Genes (34):
- LIPA (lipase A, lysosomal acid type)
- DGAT2 (diacylglycerol O-acyltransferase 2)
- PLB1 (phospholipase B1)
- MOGAT2 (monoacylglycerol O-acyltransferase 2)
- CPT2 (carnitine palmitoyltransferase 2)
- APOE (apolipoprotein E)
- CPT1A (carnitine palmitoyltransferase 1A)
- PNLIPRP1 (pancreatic lipase related protein 1)
- PNPLA4 (patatin like domain 4, phospholipase and triacylglycerol lipase)
- PNPLA3 (patatin like domain 3, 1-acylglycerol-3-phosphate O-acyltransferase)
- APOB (apolipoprotein B)
- P4HB (prolyl 4-hydroxylase subunit beta)
- SLC27A1 (solute carrier family 27 member 1)
- MOGAT3 (monoacylglycerol O-acyltransferase 3)
- MGLL (monoglyceride lipase)
- APOA1 (apolipoprotein A1)
- CD36 (CD36 molecule (CD36 blood group))
- CES1 (carboxylesterase 1)
- CPT1B (carnitine palmitoyltransferase 1B)
- PNLIPRP2 (pancreatic lipase related protein 2 (gene/pseudogene))
- APOA4 (apolipoprotein A4)
- DGAT1 (diacylglycerol O-acyltransferase 1)
- CEL (carboxyl ester lipase)
- PNLIP (pancreatic lipase)
- APOA5 (apolipoprotein A5)
- LIPG (lipase G, endothelial type)
- MTTP (microsomal triglyceride transfer protein)
- CETP (cholesteryl ester transfer protein)
- LIPC (lipase C, hepatic type)
- LIPE (lipase E, hormone sensitive type)
- LIPF (lipase F, gastric type)
- LPL (lipoprotein lipase)
- APOC3 (apolipoprotein C3)
- MOGAT1 (monoacylglycerol O-acyltransferase 1)
